GO term: regulation of heme biosynthetic process
Species: Canis lupus familiaris
Database: Gene Ontology annotations
Description: Any process that modulates the frequency, rate or extent of the chemical reactions and pathways resulting in the formation of heme.
Identifier: GO:0070453
Synonyms: regulation of haem biosynthesis; regulation of haem biosynthetic process; regulation of heme anabolism; regulation of heme biosynthesis; regulation of heme formation; regulation of heme synthesis
Parent terms: is a regulation of tetrapyrrole biosynthetic process
Regulates: regulates heme biosynthetic process
Child terms with annotated genes: positive regulation of heme biosynthetic process (2)
Aspect: biological process
Evidence codes: IEA electronic annotation

Genes annotated directly (3):
- TMEM14A (transmembrane protein 14A): involved in, IEA
- LOC478720: involved in, IEA
- A0A8I3PHD0: involved in, IEA

Further genes annotated to more specific terms (2):
MIMS2, ABCB7
